microRNA set: ABI2
Species: Homo sapiens
Database: miEAA, NPInter mature

microRNAs (82):
hsa-miR-522-3p, hsa-miR-520a-3p, hsa-miR-195-3p, hsa-miR-130a-3p, hsa-miR-4290, hsa-miR-16-1-3p, hsa-miR-4273, hsa-miR-370-3p, hsa-miR-520d-3p, hsa-miR-3145-3p, hsa-miR-302e, hsa-miR-497-3p, hsa-miR-2276-3p, hsa-miR-520c-3p, hsa-miR-342-3p, hsa-miR-150-3p, hsa-miR-181a-2-3p, hsa-miR-302a-3p, hsa-miR-513b-5p, hsa-miR-551a, hsa-miR-4330, hsa-miR-548l, hsa-miR-551b-3p, hsa-miR-6838-5p, hsa-miR-372-3p,
hsa-miR-15b-3p, hsa-miR-15a-3p, hsa-miR-26b-3p, hsa-miR-204-5p, hsa-miR-625-3p, hsa-miR-532-3p, hsa-miR-302b-3p, hsa-miR-23b-3p, hsa-miR-373-3p, hsa-miR-302d-3p, hsa-miR-1252-5p, hsa-miR-18a-3p, hsa-miR-512-3p, hsa-miR-1208, hsa-miR-576-3p, hsa-miR-302c-3p, hsa-miR-4278, hsa-miR-760, hsa-miR-139-3p, hsa-miR-27b-3p, hsa-miR-198, hsa-miR-224-3p, hsa-miR-1324, hsa-miR-1229-3p, hsa-miR-579-3p,
hsa-miR-597-5p, hsa-miR-2117, hsa-miR-181a-3p, hsa-miR-639, hsa-miR-595, hsa-miR-520e-3p, hsa-miR-211-5p, hsa-miR-520b-3p, hsa-miR-4316, hsa-miR-670-3p, hsa-miR-23a-3p, hsa-miR-1271-5p, hsa-miR-216a-3p, hsa-miR-1275, hsa-miR-320b, hsa-miR-1306-3p, hsa-miR-103a-2-5p, hsa-miR-9-5p, hsa-miR-1238-3p, hsa-miR-191-3p, hsa-miR-489-3p, hsa-miR-107, hsa-miR-582-3p, hsa-miR-155-3p, hsa-miR-571,
hsa-miR-4310, hsa-miR-1224-3p, hsa-miR-96-3p, hsa-miR-424-3p, hsa-miR-3125, hsa-miR-127-3p, hsa-miR-375-3p
